Organism: Bos taurus
Source: Gene Ontology annotations
Aspect: biological process
Evidence codes: ISS sequence or structural similarity

Genes annotated directly (2):
- LOX (lysyl oxidase): involved in, ISS
- LOXL2 (lysyl oxidase like 2): involved in, ISS

GO term: peptidyl-lysine oxidation
The oxidation of the terminal amino-methylene groups of peptidyl-L-lysine or peptidyl-5-hydroxy-L-lysine to aldehyde groups to form allysine or hydroxyallysine residues, respectively; these are intermediates in the formation of covalent cross-links between adjacent polypeptide chains in proteins such as collagens.
Identifier: GO:0018057
Parent terms: is a protein oxidation; is a peptidyl-lysine modification
